# GOBP_POSITIVE_REGULATION_OF_SYNAPTIC_VESICLE_FUSION_TO_PRESYNAPTIC_ACTIVE_ZONE_MEMBRANE

Organism: Mus musculus
Source: MSigDB 2026.2.Mm, GO biological process

positive regulation of synaptic vesicle fusion to presynaptic active zone membrane

Members (24):
Syt11 Syt8 Vamp2 Rimbp2 Syt7 Rims1 Syt1 Rph3al Cacna1b Doc2g Doc2a Erc2 Erc1 Unc13a Rph3a Doc2b Syt2 Syt13 Syt5 Rims2 Prrt2 Syt9 Stxbp1 Syt4

Exact source: GO:0031632
